Organism: Homo sapiens
Source: CellMarker 2.0
Tissue: Embryo
Condition: normal

Marker genes (3):
- SOX17 (SRY-box transcription factor 17): experiment (PMID 33206048, 33885362)
- PAF1 (PAF1 component of Paf1/RNA polymerase II complex): experiment (PMID 30673604)
- FOXA2 (forkhead box A2): experiment (PMID 33885362)

Cell type: Endodermal cell, Embryo
Cell Ontology: CL:0000223
Papers: Transcriptional Heterogeneity in Naive and Primed Human Pluripotent Stem Cells at Single-Cell Resolution. Cell reports 2019 (PMID 30673604) | High-resolution transcriptional and morphogenetic profiling of cells from micropatterned human ESC gastruloid cultures. eLife 2020 (PMID 33206048) | The cis-regulatory effects of modern human-specific variants. eLife 2021 (PMID 33885362)
